Organism: Homo sapiens
Source: RegNetwork

Targets (3):
HDAC1, RBBP8, SMAD3

Regulator: TGIF2 (TGFB induced factor homeobox 2)
